Organism: Xenopus laevis
Source: Gene Ontology annotations
Aspect: cellular component
Evidence codes: IEA electronic annotation; ISS sequence or structural similarity

Genes annotated directly (6):
- c2h2orf49.S (chromosome 2 C2orf49 homolog S homeolog): part of, IEA
- ddx1.L (DEAD/H-box helicase 1 L homeolog): part of, ISS
- rtcb.S: part of, IEA
- c2h2orf49.L (chromosome 2 C2orf49 homolog L homeolog): part of, IEA; ISS
- rtraf.L (RNA transcription, translation and transport factor L homeolog): part of, ISS
- rtcb.L: part of, IEA

GO term: tRNA-splicing ligase complex
A protein complex that catalyzes the ligation of cleaved pre-tRNAs by directly joining spliced tRNA halves to mature-sized tRNAs by incorporating the precursor-derived splice junction phosphate into the mature tRNA as a canonical 3',5'-phosphodiester.
Identifier: GO:0072669
Synonyms: tRNA splicing ligase complex
Parent terms: is a intracellular protein-containing complex; is a catalytic complex
